GO term: (R,R)-butanediol dehydrogenase activity
Species: Aspergillus nidulans FGSC A4
Database: Gene Ontology annotations
Description: Catalysis of the reversible reaction: (R,R)-butane-2,3-diol + NAD+ = (R)-acetoin + NADH + H+.
Identifier: GO:0000721
Parent terms: is a oxidoreductase activity, acting on the CH-OH group of donors, NAD or NADP as acceptor
Aspect: molecular function
Evidence codes: IBA biological aspect of ancestor

Genes annotated directly (2):
- ANIA_02158 (2,3-butanediol dehydrogenase): enables, IBA
- ANIA_09288 (2,3-butanediol dehydrogenase): enables, IBA
